Organism: Danio rerio
Source: FishEnrichr library GO Biological Process 2018
Set type: genes annotated to a Gene Ontology biological process

Genes (13):
- recql4 (RecQ helicase-like 4)
- cirbpa (cold inducible RNA binding protein a)
- upf3b (UPF3B regulator of nonsense mediated mRNA decay)
- pym1 (PYM homolog 1, exon junction complex associated factor)
- upf3a (UPF3A regulator of nonsense mediated mRNA decay)
- dbf4 (DBF4-CDC7 kinase regulatory subunit)
- dna2 (DNA replication helicase/nuclease 2)
- dbf4b (DBF4B-CDC7 kinase regulatory subunit)
- fxr2 (FMR1 autosomal homolog 2)
- fmr1 (fragile X messenger ribonucleoprotein 1)
- fxr1 (FMR1 autosomal homolog 1)
- cirbpb (cold inducible RNA binding protein b)
- ctc1 (CST telomere replication complex component 1)

Set: positive regulation of macromolecule biosynthetic process (GO:0010557)
